# establishment of planar polarity of embryonic epithelium

Organism: Macaca mulatta
Source: Gene Ontology annotations
Aspect: biological process
Evidence codes: IEA electronic annotation

Coordinated organization of groups of cells in the plane of an embryonic epithelium, such that they all orient to similar coordinates.

Genes annotated directly (1):
- PAFAH1B1 (platelet activating factor acetylhydrolase 1b regulatory subunit 1): involved in, IEA

Identifier: GO:0042249
Parent terms: is a establishment of planar polarity
